# positive regulation of aggrephagy

Organism: Sus scrofa
Source: Gene Ontology annotations
Aspect: biological process
Evidence codes: IEA electronic annotation

Any process that activates or increases the frequency, rate or extent of aggrephagy.

Genes annotated directly: involved in, IEA (5):
KAT5, HTT, BAG3, HSPB8, ZDHHC19

Identifier: GO:1905337
Synonyms: up regulation of aggrephagy; up-regulation of aggrephagy; upregulation of aggrephagy
Parent terms: is a positive regulation of macroautophagy; is a regulation of aggrephagy
Regulates: positively regulates aggrephagy
